Organism: Danio rerio
Source: Gene Ontology annotations
Aspect: molecular function
Evidence codes: IEA electronic annotation

Genes annotated directly (3):
- epm2a (EPM2A glucan phosphatase, laforin): enables, IEA
- gpcpd1 (glycerophosphocholine phosphodiesterase 1): enables, IEA
- stbd1: enables, IEA

GO term: starch binding
Binding to starch.
Identifier: GO:2001070
Parent terms: is a polysaccharide binding
